microRNA set: Lupus Erythematosus Systemic
Species: Homo sapiens
Database: miEAA, MNDR precursor

microRNAs (12):
- hsa-mir-1184-1
- hsa-mir-124-2
- hsa-mir-124-3
- hsa-mir-151a
- hsa-mir-1972-1
- hsa-mir-203a
- hsa-mir-371a
- hsa-mir-451a
- hsa-mir-486-1
- hsa-mir-509-1
- hsa-mir-663a
- hsa-mir-664a
